Organism: Mus musculus
Source: miEAA, miRWalk GO mature

microRNAs (1):
mmu-miR-30e-5p

microRNA set: GO0031576 g2 m transition checkpoint
